Organism: Homo sapiens
Source: Harmonizome dataset TargetScan Predicted Nonconserved microRNA Targets
Set type: microRNA
Association: target gene-microRNA associations predicted using nonconserved miRNA seed sequences
Measurement: association by computational motif search

Genes (373):
CFAP300, UBE2B, ALG2, ARG1, ADIPOR1, ZC3H6, CRY1, CLECL1, RCHY1, BMP8A, TMEM14EP, ANGPTL1, ABCB5, PTP4A1, ARHGAP8, WDR76, PDF, TFDP1, PRR5-ARHGAP8, USP6, ST6GALNAC3, ANKH, CXorf58, SETD2, CCDC88A,
TBX18, FBXL13, ALKBH4, TNFRSF1A, ZNF561-AS1, TNFRSF10B, DDX60L, RAB43, CST9, VPS53, BTN3A3, TMEM14C, CRTAC1, KLF5, NF1, TK2, ISY1-RAB43, IMPG1, SYNC, ANO3, COX15, ADGRG5, TLCD4, SELENOF, EIF4E,
KIF19, HSD17B12, HYAL1, KRT9, FIBCD1, MYLIP, DNAJC24, UFL1, CFL2, TDRD10, BRWD1, FOXP2, PAFAH1B2, A1CF, WNT11, TRPV3, R3HCC1L, COXFA4, PRRX1, SYNJ1, GCNA, COG8, NUDT10, ESCO1, WBP1L,
PDCD2, ALDH8A1, ZNF133, ZDHHC7, PMP2, SEC24A, MAFK, MB21D2, THRSP, XPO4, SSPOP, ZNF492, ZNF439, CCDC14, HNRNPK, ZNF80, GINS1, MTFR1, TMOD3, FRMD7, LRRC73, OR7A5, GASK1A, PSMB4, ARHGEF18,
MED21, MRFAP1, RIMKLB, PARVG, PCDH20, PCDHB10, TNIP3, FADS6, HRH2, ELL2, CKS1B, TTLL5, IL6ST, PSG1, PGR, SLCO5A1, TNFRSF9, PRKAR2B, VXN, FOXJ2, NLRP14, SEPTIN8, PPARA, RRN3, SCT,
AKAP17A, ANKRD26, ZC3HAV1L, NANOS1, TRAT1, POMT2, POFUT1, PAPSS1, FOXA2, WFDC12, DCAF1, PCSK6, POLR1B, ACSS3, ARK2N, ZBTB1, CEACAM19, COL22A1, SMAD9, SLC25A46, SLC25A42, ZNF69, USP14, PDGFC, DLX6,
EMB, ZMYND11, NRBF2, FKBP3, ANGPT4, IRF1, EML1, ABCC5, CDC37L1, PLAUR, CACNB4, DACH2, ZBTB22, NEBL, TREML2, CYP2U1, TFG, MTFP1, PSG4, GDAP2, PRDM4, XPO5, SLC4A8, MTHFD2, LLPH,
ZNF781, PSG8, PSG7, DCAF12L1, CASC3, UPK1B, FAM47E, SLC38A11, AP1M2, ZBTB33, SFT2D3, SUB1, FOXA3, RRM2, TSPAN2, PIP, GPR85, CHP1, NUP54, MMGT1, URB2, EFNA2, DNAI7, CALHM4, NCEH1,
HNF4G, SPAG1, BTG1, ZDHHC20, LUZP2, PLVAP, TCF19, TRIB2, BZW2, ATOX1, LMBR1, SNU13, ACCS, HDAC8, DLD, ING1, TMEM9, HAND2, WDFY1, MLLT10, GPBP1, RASA4, C14orf119, P2RY6, CHDH,
IRS1, MAP6D1, TAF1C, SYTL4, GK5, GLYATL1, BICD2, SLC25A36, LSM14A, PTPRU, RPL22L1, ARHGAP26, CCDC117, BAIAP3, ONECUT1, CLEC7A, FBN1, XYLB, CHCHD1, COQ7, ACTR3, PSMD14, DDX3Y, NNAT, KCNJ16,
ZNF185, MED8, DHCR7, LPAR5, RPL37, SERF2, TRAPPC9, ZNF586, B3GALNT2, ABLIM3, SLC39A14, MYT1L, NFKB1, CLINT1, FBXO16, DST, NRXN1, SYNPO2, TMEM43, MERTK, ADGRF2P, PDIA6, SMG1, RECQL5, HSF2,
IFT38, BRD1, TMEM26, KIAA1143, MEST, GYPE, SRRD, ARL2BP, SEMA3E, PIP5K1A, FXR1, TERB2, MAGIX, ARFGAP1, ALX3, STX12, SRSF6, NT5E, UBE2H, CEBPB, DSCR4, ODF2L, ZNF507, PTGFR, DNTTIP1,
SENP2, SYNJ2BP, RNF150, ST13, SDK1, CIAO1, TRIM13, PRPF4, CAMKV, PBX3, SV2B, MIMS1, RHO, IL17A, UBR5, TSPAN33, MEX3C, STON1, TGFBR1, FAM161A, BCL11B, CCER1, PTCHD4, KRT31, SNX18,
PGM1, KLHL24, GRIP1, RAB26, IGSF11, SIX3, RPP38-DT, CD46, PHC1, THEMIS2, MXRA8, MAT1A, COQ10A, S100PBP, KPNA1, NOL3, NAP1L4, ERRFI1, SNAP47, PAQR8, STARD7, BIRC5, LILRB5, DIS3, HLF,
TRIAP1, VSX1, FNDC3A, POFUT4, ZNF568, SRSF7, IFIT5, JADE2, NSUN3, HMGB3, WIPF1, DPY19L1, RPS6KL1, DEFB121, TSGA10, SLA, RUFY2, ERCC6, SPOPL, YWHAB, SMDT1, PSMD4, SLAMF1

Gene list: hsa-miR-4480
Link: http://www.targetscan.org/cgi-bin/targetscan/vert_70/targetscan.cgi?mirg=hsa-miR-4480
